Therapeutic Target Database, successful target

Drugs by highest clinical status
Approved: Carzinophilin (modulator)


Target: Human Deoxyribonucleic acid major groove (hDNA maj)
